Organism: Homo sapiens
Source: DisGeNET, all sources
Class: Disease or Syndrome

Score 0.3 or more (5):
- WHRN (whirlin)
- MYO7A (myosin VIIA)
- USH2A (usherin)
- PCDH15 (protocadherin related 15)
- PDZD7 (PDZ domain containing 7)

Score below 0.1, mostly text-mined (7):
PDC ADGRV1 CHML EDNRB REN HCAR3 ESPN

Disease: Usher Syndrome, Type II
UMLS: C1568249
